Organism: Bos taurus
Source: Gene Ontology annotations
Aspect: molecular function
Evidence codes: IBA biological aspect of ancestor; IEA electronic annotation; ISS sequence or structural similarity

Genes annotated directly (1):
- HDC: enables, IEA; ISS; IBA

GO term: histidine decarboxylase activity
Catalysis of the reaction: L-histidine = histamine + CO2.
Identifier: GO:0004398
Parent terms: is a carboxy-lyase activity
